migratory muscle precursor stream
Danio rerio, ZFIN single-gene phenotypes, by affected structure or process

Groups of migratory muscle precursor that migrate from a conserved origination in concerted manner along stereotyped path.

Identifier: ZFA:0005922
Parent terms: is a portion of tissue
Child terms with annotated genes: anterior migratory muscle precursor stream (1); posterior migratory muscle precursor stream (1)
Aspect: zebrafish anatomy

Genes whose perturbation gives this phenotype (1):
- aldh1a2 (aldehyde dehydrogenase 1 family, member A2): (hypoplastic) aldh1a2<i26/i26>; cz3327Tg; oz5Tg ZDB-PUB-190427-4
